PD172188
Homo sapiens, Probes & Drugs

Targets (4):
- BRD2 (bromodomain containing 2): cellular pActivity 7.1
- BRD3 (bromodomain containing 3): cellular pActivity 7.0
- BRD4 (bromodomain containing 4): biochemical pActivity 7.75
- VHL (von Hippel-Lindau tumor suppressor): biochemical pActivity 7.75
